hsa-miR-31-3p
Homo sapiens, DIANA-TarBase v9

Targets supported by CLASH (3):
INHBA, RAN, RICTOR

Targets supported by CLASH, HITS-CLIP, qCLASH (1):
- NUS1 (NUS1 dehydrodolichyl diphosphate synthase subunit)

Targets supported by HITS-CLIP (304):
ABAT, ABL1, ACTG1, ACTR2, ACTR3B, ACVRL1, ADAM23, AK5, AKAP6, ANGEL2, ANKRD17, AP2B1, AP5M1, APBB2, ARAP2, ARCN1, ARFGEF1, ARHGAP35, ARL5B, ART3, ATL2, ATN1, ATP1A1, ATP2B4, ATP2C1,
ATP8A2, ATRNL1, BICD1, BMI1, BMPR2, C11orf87, C6orf62, CACNB4, CADM2, CAMK2D, CARTPT, CCDC47, CCNG1, CCNL2, CCNT1, CCT5, CCT8, CDIN1, CDK14, CEP170, CEP295, CHL1, CHP1, CKAP5, CLPX,
CNEP1R1, CNOT6, CNST, CNTN1, CNTN3, CNTNAP1, CNTNAP2, COPG1, COQ7, CPEB4, CSMD3, CSNK1G1, CTNNA2, CYP26B1, CYP46A1, CYRIB, DAAM1, DBNDD2, DCC, DDHD1, DDX17, DDX42, DGKH, DHX30, DLST,
DMXL1, DOCK11, DOP1A, DSP, ECE1, ECPAS, ECSIT, EIF5A, EMSY, ENPP4, ENSG00000256646, ENSG00000274944, ENSG00000288640, EPS8, EXT1, FARSB, FASTKD1, FBH1, FBXL17, FOXN2, FRA10AC1, FRYL, GABBR2, GABPB1, GABRA2,
GABRG2, GALNT1, GIT2, GMFB, GNAI1, GNG2, GPATCH2, GPCPD1, GPR22, GRAMD2B, GRIA3, GRIN2A, GTF3C3, HBP1, HEATR1, HECTD1, HELZ, HERC1, HIPK3, HNRNPM, HOMER1, HSPB1, IFRD1, IGF2R, IMPDH1,
INTS6, IPO5, IPO7, JAGN1, JMY, KCNA4, KCNN3, KLHL21, KLHL31, KPNA3, LATS1, LEPROTL1, LMTK2, LRBA, LRRC42, LRRC7, LRRTM2, LRSAM1, LSM14B, MADD, MAEA, MAGI1, MAP1B, MAP3K4, MAPRE2,
MARCHF6, MARF1, MARK1, MED13, MFHAS1, MFSD6, MIER1, MITF, MMGT1, MMP16, MOSPD2, MRC2, MRPL52, MTMR12, MTMR7, MTOR, MYBL1, MYCBP, MYO5A, MYOM2, NAB2, NADK2, NDRG3, NECAP1, NHLRC2,
NIPA1, NIPBL, NKRF, NLN, NOTCH2, NPAS2, NPM1, NUAK1, OLFML2B, OSBPL6, OTOGL, PABIR1, PALS1, PCSK2, PHF2, PHF8, PHYHIPL, PIKFYVE, PIP4K2C, PLOD1, PODXL, POLR2K, PPM1H, PPME1, PPP1CB,
PPP2R5A, PPP2R5E, PRPF38B, PRRC2C, PRUNE2, PSMA2, PTPN3, PTPRJ, RAB18, RAB6D, RAD54L2, RALGAPB, RBM8A, RBPJ, RCAN2, RCOR1, RIMS2, RIOX1, RLIM, RNF40, RORA, RRAS2, RRM2, RUNX1T1, SALL1,
SBNO1, SCRN1, SDF4, SEC61G, SENP6, SEPHS2, SETX, SFMBT1, SFT2D1, SH3GLB1, SIX4, SLC12A2, SLC25A28, SLC25A3, SLC25A36, SLC25A46, SLC27A4, SLC33A1, SLC9A6, SLC9B2, SLCO4A1, SND1, SOBP, SOS1, SOX2,
SPECC1L, SPTAN1, SRSF10, SRSF8, SSRP1, STAG1, STAT3, STRAP, SUGT1, SVIL, SYNE1, SYS1-DBNDD2, SYT17, TFRC, THBS1, THOC7, TMEM106B, TMEM135, TMEM47, TNKS2, TOX4, TPGS2, TPP2, TRIM33, TUFM,
TXNIP, UBA1, UBE2H, UBE2Z, UBE3A, UBR2, UBR3, UBR7, UGT8, ULK2, USP47, UTP20, WDR19, WDR45B, WDR48, YPEL5, ZBTB20, ZC3H13, ZCCHC12, ZFX, ZKSCAN2, ZMYM2, ZNF148, ZNF536, ZNF592,
ZNF639, ZNF727, ZNF76, ZNF770

Targets supported by HITS-CLIP, PAR-CLIP (24):
CPEB2, DYRK1A, FNDC3A, FNIP1, FRS2, GTPBP10, KLHL15, MYCBP2, NNT, NUCKS1, PELI1, PIK3R4, POGK, PPM1K, PRPF8, PUM2, RBM39, SLC16A1, SLC38A1, TSC22D3, VPS13D, ZBTB18, ZNF281, ZZZ3

Targets supported by HITS-CLIP, PAR-CLIP, qCLASH (1):
ARID4A

Targets supported by HITS-CLIP, qCLASH (3):
ARRDC3, MLEC, RTF1

Targets supported by PAR-CLIP (247):
AAR2, ABCA13, ACOT9, ACVR2B, ACYP1, ADAMTS6, ADGRA3, AGFG1, AKT3, ALG12, ALG2, ARFIP2, ARL6IP5, ATOSA, ATP6V1C1, ATP9B, ATXN1L, AURKA, AZIN1, B4GALT5, BABAM2, BACH1, BCLAF1, BIRC6, BRAF,
BTG1, CABLES1, CACNG2, CAND1, CASK, CBLL1, CBX1, CBX5, CCAR2, CCDC107, CDK2AP2, CEMIP2, CEP350, CHRNG, CKAP2, CLSPN, CNOT4, CRTC3, CSE1L, CTNNB1, DAB2, DCAF11, DCAF17, DCP1A, DDIT4,
DDX6, DHDDS, DIP2B, DLG1, DNHD1, DVL3, EEF2, EIF3A, EIF3H, EMP3, ERGIC2, ESD, FAM120A, FAM222B, FERMT2, FGF13, FNDC3B, FOS, FPGT-TNNI3K, FSCN1, G3BP1, G3BP2, GEMIN2, GPR107, GPT2,
GTF2A1, GXYLT1, HSPA13, HSPA8, IFRD2, IGFBP7, IKZF5, ING4, INKA2, IP6K1, JAG2, JPT1, KDM5C, KHSRP, KIAA1549, KIF18B, KIF2A, KLF9, LATS2, LCOR, LDHB, LETMD1, LMNB2, LPIN3, LRP12,
MBTD1, MEA1, MED12L, MED14, MICOS10, MIDN, MIER3, MINDY2, MN1, MORC2, MRE11, MT-ND5, MTDH, MTF1, MTHFD2, MTMR3, MTMR9, MTPN, NAA40, NARS1, NCKAP1L, NCS1, NDEL1, NFIB, NFIC,
NFYA, NKTR, NOP14, NPTX1, NR2C2, NR2F1, NRBP1, NSD3, NUFIP2, NUP153, NUP37, OGT, OSBPL9, PAK2, PANK3, PARPBP, PCNX4, PDE12, PDE4D, PDS5A, PEG10, PHF10, PKP3, PLCB3, POLG,
POLR2D, POU2F1, PPARGC1A, PPP1R3D, PPP3CA, PRC1, PRP4K, PRRG1, PSMD11, PTBP1, PTPN14, PUF60, PURA, RAB5B, RABGAP1L, RAP2A, RBM26, RBM38, RDH11, REEP3, RGCC, RIPK4, RNF114, RNF13, RNF182,
RPL15, RPL8, RREB1, RRP36, RYBP, S100A10, SACK1D, SAR1A, SAT1, SAV1, SCD, SF3B4, SH3BGRL2, SIAH2, SLC35A4, SLC6A9, SMARCE1, SMC1A, SMG1, SMG8, SMIM15, SNX4, SOCS5, SOD2, SP1,
SRC, SRCAP, SRSF1, SRSF2, SRSF7, SSBP1, SSH2, STK4, STX1B, SYT14, TAGLN2, TANC2, TAP1, TENT4A, TIAM2, TMEM248, TMEM267, TMEM64, TMEM97, TNKS, TRIAP1, TRIP12, TRPS1, TSC22D1, TUBB,
UGCG, UHMK1, USP8, VANGL1, VCP, WNT2, XIAP, YAP1, ZBTB34, ZBTB39, ZBTB44, ZCCHC10, ZCCHC8, ZDBF2, ZER1, ZFYVE26, ZHX1, ZNF217, ZNF383, ZNF451, ZNF703, ZNF793

Targets supported by PAR-CLIP, qCLASH (3):
- MCM4 (minichromosome maintenance complex component 4)
- MT-ND2 (mitochondrially encoded NADH dehydrogenase 2)
- SPRED1 (sprouty related EVH1 domain containing 1)

Targets supported by qCLASH (24):
- ATG12 (autophagy related 12)
- ATP11A (ATPase phospholipid transporting 11A)
- BHLHE40 (basic helix-loop-helix family member e40)
- DNAJA1 (DnaJ heat shock protein family (Hsp40) member A1)
- DSTN (destrin, actin depolymerizing factor)
- DYNC2LI1 (dynein cytoplasmic 2 light intermediate chain 1)
- ETFA (electron transfer flavoprotein subunit alpha)
- FUS (FUS DNA/RNA binding protein)
- GNAI3 (G protein subunit alpha i3)
- LRRK1 (leucine rich repeat kinase 1)
- MT-ATP8 (mitochondrially encoded ATP synthase 8)
- MT-CO1 (mitochondrially encoded cytochrome c oxidase I)
- MT-ND4L (mitochondrially encoded NADH 4L dehydrogenase)
- NR1D2 (nuclear receptor subfamily 1 group D member 2)
- RBSN (rabenosyn, RAB effector)
- RPS24 (ribosomal protein S24)
- SELENOS (selenoprotein S)
- SEMA4C (semaphorin 4C)
- SLC15A2 (solute carrier family 15 member 2)
- SLC20A1 (solute carrier family 20 member 1)
- SRP68 (signal recognition particle 68)
- TMEM214 (transmembrane protein 214)
- TRIB1 (tribbles pseudokinase 1)
- ZNF354B (zinc finger protein 354B)
